Organism: Mus musculus
Source: miEAA, miRWalk GO mature

microRNAs (1):
- mmu-miR-122-5p

microRNA set: GO0006968 cellular defense response
